positive regulation of neuronal action potential
Rattus norvegicus, Gene Ontology annotations

Any process that activates or increases the frequency, rate or extent of neuronal action potential.

Identifier: GO:1904457
Synonyms: up regulation of neuronal action potential; up-regulation of neuronal action potential; upregulation of neuronal action potential
Parent terms: is a positive regulation of action potential; is a positive regulation of transmission of nerve impulse; is a regulation of neuronal action potential
Regulates: positively regulates neuronal action potential
Aspect: biological process
Evidence codes: IEA electronic annotation; IMP mutant phenotype; ISO sequence orthology

Genes annotated directly (5):
- Cntnap2 (contactin associated protein 2): involved in, ISO
- Gba1 (glucosylceramidase beta 1): involved in, IEA; ISO
- Oprk1 (opioid receptor, kappa 1): involved in, ISO
- Pawr (pro-apoptotic WT1 regulator): involved in, IMP PMID:19889854
- Rapgef4 (Rap guanine nucleotide exchange factor 4): involved in, IMP PMID:25126967
